inositol-4,5-bisphosphate 5-phosphatase activity
Nakaseomyces glabratus CBS 138, Gene Ontology annotations

Catalysis of the reaction: 1D-myo-inositol 4,5-bisphosphate + H2O = 1D-myo-inositol 4-phosphate + phosphate.

Identifier: GO:0030487
Parent terms: is a inositol bisphosphate phosphatase activity
Aspect: molecular function
Evidence codes: IEA electronic annotation

Genes annotated directly (1):
- INP53 (INP53): enables, IEA
